racemase and epimerase activity, acting on carbohydrates and derivatives (GO:0016857)
Mus musculus, miEAA, GO Annotations indirect mature

microRNAs (4):
- mmu-miR-26a-5p
- mmu-miR-340-5p
- mmu-miR-30e-5p
- mmu-miR-297a-5p
